fatty acid homeostasis
Mus musculus, Gene Ontology annotations

Any process involved in the maintenance of an internal steady state of fatty acid within an organism or cell.

Identifier: GO:0055089
Parent terms: is a lipid homeostasis
Aspect: biological process
Evidence codes: IDA direct assay; IEA electronic annotation; IGI genetic interaction; IMP mutant phenotype; ISO sequence orthology; ISS sequence or structural similarity

Genes annotated directly (17):
- Abcd1 (ATP-binding cassette, sub-family D member 1): involved in, IMP PMID:9418970
- Adora1 (adenosine A1 receptor): involved in, ISO; IEA
- Apoe (apolipoprotein E): involved in, IEA; ISO
- Dgat1 (diacylglycerol O-acyltransferase 1): involved in, IMP PMID:10802663; IGI with Dgat1 PMID:18252207
- Dgat2 (diacylglycerol O-acyltransferase 2): involved in, IGI with Dgat1 PMID:18252207
- Enpp7 (ectonucleotide pyrophosphatase/phosphodiesterase 7): involved in, IMP PMID:21177474
- Got1 (glutamic-oxaloacetic transaminase 1, soluble): acts upstream of or within, IDA PMID:17545671
- Gpam (glycerol-3-phosphate acyltransferase, mitochondrial): acts upstream of or within, IMP PMID:18522808
- Ins1 (insulin I): involved in, ISO
- Ins2 (insulin II): involved in, ISO
- Mlxipl (MLX interacting protein-like): involved in, ISS; ISO
- Nr1h4 (nuclear receptor subfamily 1, group H, member 4): involved in, IMP PMID:16557297
- Pold1 (polymerase (DNA directed), delta 1, catalytic subunit): involved in, ISS; IEA; ISO
- Prkaa1 (protein kinase, AMP-activated, alpha 1 catalytic subunit): involved in, ISS; ISO; IEA
- Prkaa2 (protein kinase, AMP-activated, alpha 2 catalytic subunit): involved in, ISS; ISO
- Sirt1 (sirtuin 1): involved in, IMP PMID:17347648
- Xbp1 (X-box binding protein 1): involved in, IMP PMID:18556558
